Organism: Homo sapiens
Source: Enrichr library ARCHS4 TFs Coexp
Set type: genes whose expression correlates most with the named gene across public RNA-seq samples
Resource: http://amp.pharm.mssm.edu/archs4

Genes (299):
AASS, ABHD12B, AC007325.2, ACVR2B, ADAMTS19, ADAMTS7, ADGRL2, AEN, AHCY, AIF1L, AKIRIN1, ALPL, ANAPC1, ANKS6, ANOS1, AP1M2, APELA, APEX1, ARHGAP19, ARHGEF19, ARID3B, ARMCX2, BCL2L12, BEND3, BEND4,
BUB1, BUB1B, C13orf42, CACHD1, CAD, CARHSP1, CARM1, CBS, CBX2, CCT4, CD24, CDC14B, CDC25A, CDCA5, CDCA7L, CDYL, CEBPZ, CECR2, CGNL1, CHAF1A, CHEK1, CIB2, CLDN6, CLN8, CNMD,
COL18A1, COL26A1, CRIPTO, CSE1L, CTB-50L17.10, CTBP2, CYP2S1, DAZAP1, DBN1, DESI2, DHX33, DNMT3B, DPPA4, ECEL1P1, EEF2, EHMT2, EPHA1, EPHB4, EPHX3, ERCC2, ESRP1, ETV4, EXTL3, F11R, FAM169A,
FAM222B, FBN3, FBXL19, FGFR1, FHIP1A, FOXD3, FOXH1, FOXI3, FRAS1, FZD7, G3BP1, G3BP2, GABRB3, GATAD2A, GFPT2, GINS1, GJA1, GLDC, GPC4, GPR176, GTF2IP4, GULP1, HES3, HHLA1, HIP1,
HMGA1, HMGB3, HNRNPA1, HNRNPAB, HNRNPC, HNRNPD, HNRNPL, HNRNPM, HSD17B4, HSP90AB1, HSPD1, HTR7, ICMT, IGF2BP1, IGF2BP3, IGLON5, ILF3, IPO5, JADE1, JARID2, JPT2, KCNK5, KDM1A, KDM2B, KDM4A,
KIF26A, KLHDC7A, KLRG2, KNOP1, KPNB1, L1TD1, LAPTM4B, LARGE2, LARP1, LARS1, LARS2, LIN28A, LLGL1, LMNB1, LMNB2, LOC102724560, LPCAT1, LRRK1, LRRN1, MAD2L2, MCM3, MCM4, MCM5, MCM6, MFGE8,
MID1IP1, MLEC, MRS2, MSH2, MSH6, MTA3, MTHFD1L, MTOR, MYBL2, MYH10, N4BP3, NACC1, NALF2, NANOG, NASP, NFE2L3, NKX1-2, NLGN4X, NLN, NONO, NPM1, NPM3, NSD1, NT5DC2, NUCKS1,
NUCLEOLIN, NUP205, ORC1, PAICS, PALM3, PARP1, PAWR, PCDH1, PDCD11, PDPN, PELP1, PFAS, PGAM1, PHC1, PHC1P1, PHF13, PHGDH, PLA2G3, PLCB3, PLCXD1, PODXL, POLR3G, PPM1B, PPP1CC, PRDM14,
PRKCI, PRMT1, PRPS1, PSIP1, PTBP1, QSER1, RAB15, RAB17, RASL11B, RBM12, RBPMS, RBPMS2, RCC2, RCOR2, RFWD3, RIMS4, RMI2, ROR1, RP11-520B13.8, RPL39L, RPSA, RRAS2, SAE1, SALL1, SALL2,
SALL4, SCGB3A2, SEMA6A, SEPHS1, SERBP1, SERPINH1, SFRP1, SFRP2, SINHCAF, SLC16A1, SLC39A1, SLC7A3, SMARCA5, SMARCC1, SMARCD1, SMO, SNRPA, SNRPN, SOX13, SPINDOC, SPRY4, SRSF1, SSRP1, STK26, STRN4,
SUPT16H, SYT6, TBC1D16, TCF3, TCF7L1, TCOF1, TDRP, TEAD2, TEAD4, TENT5B, TERF1, TET1, TIMELESS, TKT, TRIM24, TRIM28, TRIM71, TTLL12, TUBB, TUNAR, UBFD1, UGP2, UNG, USO1, USP28,
USP44, USP9X, UTF1, VASH2, VCL, VN1R87P, VRTN, WDHD1, WDR5, WWC2, XPO1, XPO5, XRCC5, ZBTB12, ZDHHC22, ZFP42, ZIC3, ZIC5, ZNF219, ZNF398, ZNF532, ZNF589, ZNF649, ZNF732

Gene list: POU5F1 human tf ARCHS4 coexpression
